Organism: Sus scrofa
Source: TISSUES (Jensen lab), experiments channel; confidence from 1 to 5 (part 1 of 3)
Aspect: BrendaTissueOBO

Genes annotated directly (1):
- GLI4 (GLI family zinc finger 4): confidence 1, Aarhus | confidence 0, Aarhus

Genes annotated directly: confidence 1, Aarhus (4258):
A0A286ZHX0_PIG, A0A286ZLJ2_PIG, A0A286ZNZ8_PIG, A0A287A7T3_PIG, A0A287BAP6_PIG, A0A287BDP1_PIG, A0A287BKE9_PIG, A0A480K168_PIG, A0A5G2QDW9_PIG, A0A5G2QE41_PIG, A0A5G2QKY7_PIG, A0A5G2QNQ5_PIG, A0A5G2R996_PIG, A0A5G2RCA9_PIG, A0A5G2RNA6_PIG, A2M, A4GALT, AAK1, AAR2, AARS2, AASDH, AASDHPPT, AASS, AATF, ABAT,
ABCA5, ABCB10, ABCB6, ABCB7, ABCB8, ABCC1, ABCC5, ABCC9, ABCD1, ABCD3, ABHD1, ABHD11, ABHD13, ABHD14A, ABHD17B, ABHD2, ABHD5, ABI1, ABI3BP, ABITRAM, ABL1, ABLIM1, ABLIM3, ABR, ABRAXAS1,
ABRAXAS2, ABTB1, ACAA1, ACACB, ACAD10, ACAD11, ACAD9, ACBD4, ACE, ACER3, ACKR1, ACKR3, ACLY, ACO1, ACOT6, ACOT8, ACOT9, ACOX2, ACOX3, ACP1, ACP2, ACP4, ACP6, ACSF2, ACSF3,
ACSL3, ACSL4, ACSM5, ACSS1, ACSS3, ACTC1, ACTG2, ACTL6A, ACTN1, ACTR3, ACTR6, ACTR8, ACVR1, ACVR1B, ACVR2A, ACVR2B, ACVRL1, ACYP1, ADA, ADAM10, ADAM15, ADAM17, ADAM19, ADAM33, ADAM9,
ADAR, ADARB1, ADCK1, ADCK2, ADCK5, ADCY1, ADCY6, ADD3, ADGRA3, ADGRE5, ADGRG1, ADGRL2, ADGRL4, ADK, ADNP, ADPGK, ADPRS, ADRA2C, ADSS2, AEBP1, AEBP2, AEN, AFDN, AFF1, AFTPH,
AGAP1, AGBL5, AGFG1, AGFG2, AGGF1, AGO1, AGO2, AGPS, AGRN, AGT, AGTR1, AHCTF1, AHCYL2, AHI1, AHSG, AIFM2, AIG1, AIMP2, AK3, AK8, AKAP11, AKAP12, AKAP13, AKAP8, AKAP9,
AKIP1, AKR7A2, AKT3, ALCAM, ALDH16A1, ALDH1A1, ALDH1A3, ALDH1L2, ALDH5A1, ALG3, ALG5, ALKBH6, ALKBH7, ALKBH8, ALOX5AP, ALPK2, ALS2CL, AMBRA1, AMDHD2, AMER1, AMIGO3, AMMECR1L, AMOTL2, AMPD3, AMZ2,
ANAPC15, ANAPC5, ANAPC7, ANGEL1, ANGEL2, ANGPTL1, ANGPTL2, ANGPTL4, ANK2, ANKFY1, ANKH, ANKHD1, ANKIB1, ANKRA2, ANKRD11, ANKRD12, ANKRD13A, ANKRD13B, ANKRD13C, ANKRD16, ANKRD17, ANKRD27, ANKRD28, ANKRD46, ANKRD49,
ANKRD52, ANKRD54, ANKZF1, ANO1, ANO10, ANPEP, ANTKMT, ANTXR1, ANTXR2, ANXA1, ANXA4, AP1AR, AP1B1, AP1G1, AP1M1, AP1S2, AP2A2, AP3B1, AP3M1, AP3S2, AP4B1, AP4E1, AP4S1, AP5M1, AP5Z1,
APBA3, APBB1, APBB3, APC, APEH, APEX2, APLF, APLN, APMAP, APOA1, APOC3, APOO, APOOL, APPBP2, APPL2, AQP3, AQP4, AQP7, AQR, AR, ARAP1, ARAP3, ARB2A, ARFGAP3, ARFGEF1,
ARFGEF2, ARFIP1, ARHGAP1, ARHGAP10, ARHGAP18, ARHGAP21, ARHGAP24, ARHGAP29, ARHGAP31, ARHGAP44, ARHGAP5, ARHGDIB, ARHGEF11, ARHGEF12, ARHGEF15, ARHGEF18, ARHGEF2, ARHGEF25, ARHGEF7, ARID1B, ARID2, ARID3B, ARID4A, ARID4B, ARL10,
ARL15, ARL3, ARL5B, ARL6, ARL6IP4, ARL6IP6, ARMC1, ARMC6, ARMC8, ARMH3, ARPC1A, ARPC1B, ARPC5, ARPIN, ARPP21, ARRB1, ARRB2, ARRDC2, ARRDC3, ARRDC4, ARSK, ART3, ARV1, ARVCF, ASAH1,
ASB13, ASB18, ASB3, ASB6, ASCC1, ASCC2, ASCC3, ASH1L, ASH2L, ASL, ASNSD1, ASPDH, ASPN, ASPNAT, ASRGL1, ASS1, ASXL1, ASXL2, ATAD2B, ATAD3A, ATE1, ATF2, ATF6, ATF6B, ATF7,
ATF7IP, ATG10, ATG12, ATG13, ATG14, ATG16L1, ATG2A, ATG2B, ATG4D, ATG7, ATIC, ATOH8, ATOSA, ATOSB, ATP11C, ATP13A1, ATP13A3, ATP1B2, ATP1B3, ATP23, ATP2A3, ATP2B2, ATP2B3, ATP2B4, ATP6AP1L,
ATP6AP2, ATP6V0A1, ATP6V0A2, ATP6V0D1, ATP6V1A, ATP6V1C1, ATP6V1D, ATP6V1H, ATP8A1, ATP8B2, ATP9A, ATP9B, ATRAID, ATRN, ATRNL1, ATXN2, ATXN2L, ATXN7, ATXN7L2, ATXN7L3, AUH, AUTS2, AVPI1, AXIN1, AZI2,
B3GALNT2, B3GALT4, B3GALT6, B3GNT3, B4GALT1, B4GALT2, B4GALT3, B4GALT5, B4GALT7, B4GAT1, BABAM2, BACC1, BACE1, BACH1, BAD, BAHD1, BAIAP2, BAIAP2L2, BAK1, BAZ1B, BAZ2A, BBX, BCAR1, BCAR3, BCAS3,
BCKDHB, BCL2L12, BCL3, BCL6B, BCL7A, BCL7B, BCL7C, BCL9, BCL9L, BCLAF3, BCOR, BDP1, BEST3, BET1, BET1L, BEX1, BEX3, BFAR, BHLHE41, BICD2, BICRAL, BID, BIRC6, BIVM, BLOC1S2,
BLTP1, BLTP2, BLTP3A, BLVRA, BLVRB, BLZF1, BMAL1, BMI1, BMP1, BMP2K, BMP5, BMP6, BMPER, BMPR1A, BMS1, BNIP1, BNIP2, BNIP3L, BOD1L1, BOK, BORCS6, BPHL, BPNT1, BRAF, BRCC3,
BRD10, BRD3, BRD4, BRD8, BRIX1, BRMS1, BRMS1L, BROX, BRPF1, BRPF3, BRWD1, BSCL2, BTAF1, BTBD10, BTBD3, BTBD7, BTBD9, BTNL9, BTRC, BUB3, BUD13, BYSL, C12H17orf75, C12orf10, C12orf29,
C12orf4, C12orf49, C12orf65, C14orf119, C15orf40, C16orf87, C18orf21, C18orf25, C19orf53, C19orf54, C1D, C1GALT1, C1GALT1C1, C1H15orf61, C1orf115, C1orf198, C1orf53, C1orf74, C1QC, C1QTNF3, C2CD2L, C2H11orf24, C2H11orf98, C2orf49, C3,
C3H2orf42, C4A, C4H8orf33, C4H8orf76, C4orf33, C5H12orf57, C5orf15, C5orf22, C5orf30, C5orf51, C6H19orf33, C6H1orf174, C6H1orf50, C6orf89, C9orf40, C9orf72, CA4, CA9, CABIN1, CABLES2, CACFD1, CACHD1, CACUL1, CADM1, CADM4,
CALCRL, CAMK1, CAMKK1, CAMSAP2, CAPG, CAPN15, CAPN6, CAPN7, CAPZA1, CARD10, CARHSP1, CARS1, CASD1, CASK, CASQ2, CASZ1, CATSPER4, CAV2, CAVIN2, CBFA2T3, CBLL1, CBR1, CBR4, CBX1, CBX5,
CC2D1A, CC2D1B, CCAR1, CCAR2, CCDC102A, CCDC107, CCDC120, CCDC121, CCDC126, CCDC149, CCDC160, CCDC162P, CCDC186, CCDC22, CCDC25, CCDC28A, CCDC50, CCDC51, CCDC61, CCDC62, CCDC69, CCDC71, CCDC71L, CCDC88C, CCDC89,
CCDC90B, CCDC92, CCDC93, CCHCR1, CCL19, CCL21, CCN1, CCN2, CCNC, CCND1, CCND2, CCNG2, CCNH, CCNJ, CCNK, CCNL1, CCNQ, CCNT2, CCP110, CCSER2, CCT6A, CCZ1, CD14, CD209, CD248,
CD2AP, CD300LG, CD302, CD34, CD40, CD44, CD47, CD58, CD68, CD93, CDADC1, CDAN1, CDC23, CDC25A, CDC26, CDC27, CDC40, CDC42BPA, CDC42BPB, CDC42EP1, CDC42EP2, CDC42EP3, CDC42EP4, CDC42SE1, CDC42SE2,
CDC45, CDC5L, CDC73, CDCA7L, CDH11, CDH15, CDH2, CDIPT, CDK10, CDK12, CDK13, CDK17, CDK2AP2, CDK5, CDK5RAP2, CDK5RAP3, CDK8, CDKAL1, CDKN2AIP, CDKN2D, CDO1, CDPF1, CDR2L, CDS2, CDYL,
CDYL2, CEBPA, CEBPB, CEBPD, CEBPZOS, CECR2, CENPK, CENPQ, CEP120, CEP170, CEP19, CEP295, CEP350, CEP57, CEP63, CEP68, CEP83, CEP85L, CERCAM, CERS2, CERS5, CETN3, CFAP126, CFAP20, CFAP36,
CFAP410, CFH, CFLAR, CGRRF1, CHAC1, CHAC2, CHCHD4, CHD1, CHD2, CHD3, CHD7, CHD8, CHERP, CHFR, CHIC1, CHID1, CHM, CHMP1A, CHMP2B, CHMP4A, CHMP5, CHORDC1, CHP1, CHPF, CHRAC1,
CHRDL1, CHRNA1, CHRNA10, CHRNB1, CHST10, CHSY1, CHUK, CIAO1, CIAO3, CIAPIN1, CIART, CIB2, CIBAR1, CIDEA, CIZ1, CKAP4, CKAP5, CLASP2, CLCC1, CLCN1, CLCN3, CLDN5, CLEC14A, CLEC16A, CLEC2D,
CLIC4, CLINT1, CLIP4, CLK2, CLK3, CLK4, CLN5, CLN6, CLOCK, CLP1, CLPB, CLPP, CLPTM1L, CLSTN1, CLTRN, CLYBL, CMAS, CMIP, CMTM6, CNDP2, CNIH4, CNKSR3, CNN1, CNN2, CNN3,
CNNM3, CNNM4, CNOT1, CNOT11, CNOT2, CNOT3, CNOT4, CNOT6L, CNOT8, CNOT9, CNP, CNPPD1, CNPY2, CNPY3, CNST, COASY, COG2, COG3, COG5, COG7, COG8, COIL, COL12A1, COL14A1, COL18A1,
COL5A1, COL5A2, COL5A3, COLGALT1, COMMD10, COMMD2, COMMD4, COMMD9, COP1, COPA, COPB1, COPG2, COPZ2, COQ10A, COQ10B, COQ4, COQ5, COQ6, CORO1B, CORO1C, COX15, COX16, COX19, COX6A1, CPD,
CPE, CPEB3, CPED1, CPNE1, CPNE3, CPOX, CPSF2, CPSF3, CPSF6, CPSF7, CPT1A, CPT2, CPXM1, CPXM2, CRADD, CRAMP1, CREB1, CREB3, CREB3L1, CREB3L2, CREB5, CREBBP, CREBRF, CREG1, CRELD1,
CRELD2, CREM, CRIM1, CRISPLD2, CRLF3, CROT, CRPPA, CRTC1, CRTC2, CRY1, CRYBG3, CRYL1, CRYZ, CRYZL1, CSGALNACT2, CSK, CSKMT, CSNK2A2, CSRNP1, CSRP1, CSTF1, CSTF2, CSTF3, CTBP2, CTDNEP1,
CTDP1, CTDSPL, CTIF, CTNNA3, CTNNBL1, CTNND1, CTPS2, CTR9, CTRC, CTSH, CTSL, CTSS, CUEDC1, CUEDC2, CUL2, CUL9, CUTC, CUX1, CWC22, CWC27, CWF19L2, CXCL14, CXCR4, CXorf38, CXorf56,
CXXC1, CYB561A3, CYB561D1, CYB5B, CYBC1, CYBRD1, CYGB, CYLD, CYP27A1, CYP2B6B, CYP2U1, CYP51A1, CYREN, CYRIB, CYTH1, CYTH2, DAAM1, DAAM2, DAB2, DAB2IP, DAGLA, DAP3, DAPK2, DAXX, DBI,
DBNDD2, DBNL, DBT, DCAF1, DCAF12, DCAF13, DCAF15, DCAKD, DCBLD1, DCP1A, DCP2, DCPH1, DCPS, DCTD, DCTN3, DCTN5, DCUN1D3, DCUN1D5, DDHD2, DDO, DDOST, DDR1, DDR2, DDX18, DDX20,
DDX21, DDX24, DDX25, DDX27, DDX28, DDX39A, DDX42, DDX46, DDX49, DDX51, DDX54, DDX55, DDX56, DDX59, DECR2, DEDD2, DEF8, DEFB1, DEGS1, DENND10, DENND1B, DENND4A, DENND4C, DENR, DEPDC7,
DEPP1, DERA, DESI1, DET1, DFFA, DGAT1, DGCR8, DGKD, DGKZ, DHDDS, DHFR, DHODH, DHRS1, DHRS7, DHX16, DHX29, DHX30, DHX32, DHX38, DHX40, DHX57, DHX8, DIP2C, DIPK1A, DIPK2A,
DIS3L, DIS3L2, DKC1, DKK2, DLC1, DLG1, DLG5, DLL4, DMAC2, DMAC2L, DMXL1, DNAAF2, DNAJB11, DNAJB14, DNAJC1, DNAJC11, DNAJC12, DNAJC13, DNAJC14, DNAJC15, DNAJC17, DNAJC18, DNAJC2, DNAJC28, DNAJC3,
DNAJC8, DNASE1L3, DNM1, DNMBP, DNMT3A, DNTTIP1, DOCK1, DOCK9, DOHH, DOK5, DOK7, DOLK, DONSON, DOP1A, DOT1L, DPAGT1, DPCD, DPF3, DPH1, DPH5, DPM2, DPT, DPYD, DPYSL2, DR1,
DRAM1, DROSHA, DTD1, DTWD1, DTX2, DTX3, DUS4L, DUSP11, DUSP12, DUSP19, DUSP23, DUSP28, DVL2, DVL3, DYNC1LI1, DYNLT3, DZIP1, E2F3, E4F1, EAF1, EAPP, EBAG9, EBF1, EBF3, EBNA1BP2,
EBP, EBPL, ECD, ECE1, ECHDC1, ECHDC2, ECM1, ECM2, ECSCR, EDC3, EDC4, EDEM2, EDEM3, EDRF1, EED, EFCAB14, EFEMP1, EFEMP2, EFHD1, EFL1, EFNA1, EFNB2, EGFLAM, EGLN3, EGR1,
EHBP1, EHD4, EHHADH, EHMT2, EI24, EID1, EIF2AK1, EIF2AK4, EIF2B1, EIF2B3, EIF2B5, EIF2D, EIF2S1, EIF3M, EIF4A3, EIF4E2, EIF4ENIF1, EIPR1, ELAC2, ELF1, ELF2, ELK3, ELK4, ELL2, ELMO2,
ELN, ELOF1, ELOVL6, ELP1, ELP2, ELP4, ELP6, EMC1, EMC4, EMCN, EMILIN1, EMILIN2, EMP2, EMP3, EMSY, EN1, ENDOG, ENOPH1, ENOX2, ENPEP, ENPP1, ENTPD4, ENTPD5, EP400, EPB41L2,
EPC1, EPC2, EPG5, EPHX2, EPM2AIP1, EPS15L1, EPS8, ERAL1, ERAP1, ERAP2, ERBB2, ERBIN, ERC1, ERCC3, ERCC4, ERCC6L2, ERCC8, ERF, ERG, ERLEC1, ERLIN2, ERO1A, ERP29, ERP44, ESAM,
ESCO1, ESF1, ESS2, ESYT1, ESYT2, ETAA1, ETHE1, ETS1, ETV2, ETV3, EVC, EVI5L, EXO5, EXOC1, EXOC4, EXOC6B, EXOSC1, EXOSC10, EXOSC2, EXOSC4, EXOSC5, EXOSC6, EXOSC9, EXT1, EXT2,
EXTL1, EXTL3, EYA3, EZH1, EZR, F11R, F1RQ46_PIG, F1RUF1_PIG, F1RW79_PIG, F1RY71_PIG, F1RYH2_PIG, F1SBB9_PIG, F1SCQ0_PIG, F1SDC8_PIG, F1SL35_PIG, F1SPW0_PIG, F1SSK4_PIG, F2R, F2RL2, F3, F8, FAABTP, FAAH, FADS2, FAF2,
FAH, FAM117A, FAM120B, FAM131A, FAM131B, FAM131C, FAM133B, FAM135A, FAM13B, FAM13C, FAM161A, FAM168A, FAM174B, FAM177A1, FAM184B, FAM185A, FAM193A, FAM193B, FAM199X, FAM204A, FAM20B, FAM20C, FAM217B, FAM219B, FAM222B,
FAM234A, FAM3A, FAM3C, FAM43A, FAM43B, FAM50A, FAM76A, FAM91A1, FAN1, FAP, FAR1, FARP1, FARS2, FARSA, FASN, FASTKD1, FASTKD2, FASTKD5, FBH1, FBLIM1, FBLN1, FBLN2, FBLN5, FBN1, FBRS,
FBRSL1, FBXL12, FBXL18, FBXL20, FBXL3, FBXL5, FBXO10, FBXO11, FBXO21, FBXO22, FBXO28, FBXO30, FBXO38, FBXO42, FBXO7, FCER1G, FCGR2B, FCHO2, FEM1B, FEM1C, FEN1, FEZ2, FGA, FGD4, FGF13,
FGF2, FGF21, FGF6, FGFR1OP2, FGFR4, FGGY, FGL2, FHIP1B, FHIP2A, FHIP2B, FHL5, FHOD3, FIBP, FIG4, FITM2, FKBP10, FKBP15, FKBP1B, FKBP9, FKRP, FLAD1, FLNB, FLT1, FLYWCH1, FMO1,
FMOD, FMR1, FN3KRP, FNBP1L, FNDC3A, FNDC3B, FNIP1, FNTB, FOCAD, FOLH1B, FOS, FOSL1, FOSL2, FOXK1, FOXN2, FOXO1, FOXP1, FOXP4, FOXRED1, FRA10AC1, FRG1, FRMD6, FRRS1, FRY, FSCN2,
FSD1L, FST, FTSJ1, FTSJ3, FUBP1, FUBP3, FUCA1, FURIN, FUT1, FUT8, FXN, FXYD6, FYN, FYRD1, FZD4, FZR1, G6PC3, G6PD, GAA, GAB1, GAB2, GABBR1, GADD45B, GAK, GALK1,
GALM, GALNS, GALNT10, GALNT16, GALNT17, GALNT2, GANAB, GANC, GAPVD1, GAREM1, GARIN5A, GARRE1, GAS6, GAS7, GASK1B, GATAD2A, GATAD2B, GATB, GATD1, GBA1, GBA2, GBE1, GCC2, GCDH, GCHFR,
GCLC, GDE1, GDF1, GDF9, GDI1, GEMIN2, GEMIN5, GEMIN6, GEMIN8, GET1, GET4, GFAP, GFER, GFM1, GFM2, GFOD1, GFPT1, GFRA1, GGA1, GGA2, GGA3, GGACT, GGCT, GGCX, GGNBP2,
GGPS1, GHSR, GIGYF2, GIMAP4, GIN1, GIPC1, GIT1, GIT2, GJA1, GJA5, GLE1, GLG1, GLIS2, GLMN, GLMP, GLS, GLT8D1, GLT8D2, GLTP, GLYR1, GMDS, GMFG, GMNN, GMPPA, GMPR2,
GMPS, GNA11, GNA12, GNA13, GNAI3, GNB1L, GNB2, GNG8, GNL1, GNL3, GNPDA1, GNPDA2, GNPNAT1, GNPTAB, GNPTG, GNS, GOLGA1, GOLGA3, GOLGA5, GOLGB1, GOLIM4, GOLM1, GOLM2, GOLT1B, GON4L,
GORAB, GORASP1, GOSR1, GOSR2, GPAA1, GPALPP1, GPAM, GPAT3, GPATCH2L, GPATCH3, GPBP1, GPBP1L1, GPC3, GPC4, GPCPD1, GPD1L, GPHN, GPKOW, GPM6B, GPN1, GPN3, GPR137, GPR155, GPRASP3, GPX2,
GPX8, GRAMD1A, GRAMD2A, GRIP2, GRIPAP1, GRK4, GRPEL2, GRWD1, GSE1, GSKIP, GSPT2, GSR, GSTO1, GTF2A1, GTF2B, GTF2F1, GTF2H1, GTF2H2C, GTF2H3, GTF3C1, GTF3C3, GTF3C4, GTF3C5, GTF3C6, GTPBP1,
GTPBP10, GTPBP8, GUCD1, GUF1, GUK1, GULP1, GUSB, GYPC, GZF1, H1-0, H2AX, H2BE1, H3-3A, HABP4, HACD3, HACL1, HARS1, HARS2, HAT1, HAUS2, HAUS8, HCFC1R1, HCFC2, HDAC2, HDAC3,
HDAC4, HDAC6, HDAC7, HDAC9, HDDC2, HDDC3, HDGFL3, HDHD2, HDHD5, HEATR1, HEATR5A, HEATR6, HEBP1, HECTD3, HECTD4, HECW1, HELZ, HEMK1, HERC1, HERC2, HERC3, HERPUD2, HES1, HEXA, HEXB,
HEXIM2, HEY1, HEYL, HIBCH, HIC1, HIF1A, HIP1R, HIPK1, HIPK2, HIRA, HK1, HK2, HK3, HLCS, HLF, HLX, HM13, HMBOX1, HMBS, HMCN2, HMG20A, HMGB2, HMGCL, HMGCS1, HMGXB3,
HNMT, HOMEZ, HOOK2, HOPX, HOXA5, HOXA7, HOXD1, HOXD4, HOXD9, HP, HPCA, HPF1, HPS3, HPS4, HRH1, HRH4, HS1BP3, HSBP1L1, HSD17B4, HSD3B7, HSDL1, HSF2, HSPA12B, HSPA13, HSPA14,
HSPBAP1, HSPBP1, HSPH1, HTD2, HTRA3, HTT, HYAL2, HYCC1, HYCC2, HYI, HYOU1, I3L6E6_PIG, I3LBH4_PIG, I3LCL5_PIG, I3LEF0_PIG, I3LH22_PIG, I3LLG5_PIG, I3LND9_PIG, I3LQ36_PIG, I3LQC1_PIG, IBA57, IBTK, ICA1, ICE1, ICE1-2,
ICOSLG, ID2, IDH1, IER3, IFFO1, IFI30, IFI35, IFI44L, IFIT5, IFNGR1, IFRD2, IFT20, IFT25, IFT38, IFT43, IFT46, IFT54, IFT57, IFT81, IGDCC4, IGF1, IGF1R, IGF2R, IGFBP4, IGSF23,
IGSF9B, IKBKB, IKZF5, IL17D, IL17RA, IL17RC, IL17RD, IL18BP, IL1R1, IL34, IL4R, IL6R, ILKAP, IMMP2L, IMP4, ING2, ING4, INIP, INO80, INO80B, INPP4A, INPP4B, INPP5A, INPP5B, INPP5F,
INPP5K, INTS1, INTS10, INTS11, INTS12, INTS13, INTS3, INTS4, INTS5, INTS6, INTS6L, INTS7, INTS8, IP6K1, IPO11, IPO4, IPO8, IPPK, IQGAP1, IRAK4, IRF2, IRF3, IRF9, IRGQ, ISCA2,
ISG12(A), ISG20L2, ISLR, ISOC1, IST1, ITGA1, ITGA10, ITGA2B, ITGA5, ITGA6, ITGAE, ITGB5, ITGB6, ITGBL1, ITIH5, ITM2C, ITPK1, ITPR2, ITPRIP, ITSN1, ITSN2, JADE1, JADE2, JAG1, JAG2,
JAK2, JAM3, JARID2, JAZF1, JCAD, JCHAIN, JMJD1C, JMJD4, JMJD6, JMJD8, JMY, JOSD1, JPT2, JUNB, JUP, K7GNK3_PIG, KANK1, KANK3, KANSL1, KANSL2, KAT14, KAT2A, KAT5, KAT6A, KAT6B,
KAT7, KATNA1, KATNAL1, KATNBL1, KBTBD2, KBTBD4, KCNB1, KCNC1, KCNC4, KCNH2, KCNIP2, KCNN3, KCNQ4, KCNQ5, KCNT1, KCTD10, KCTD12, KCTD20, KCTD5, KCTD6, KCTD9, KDELR3, KDM1A, KDM1B, KDM3A,
KDM3B, KDM4B, KDM5A, KDM5B, KDM5C, KDM6A, KDM7A, KDM8, KDR, KDSR, KERA, KGD4, KHDC4, KHDRBS1, KHK, KIAA0408, KIAA0930, KIAA1143, KIAA1191, KIAA1217, KIF16B, KIF21A, KIF3C, KIF7, KIFAP3,
KIFBP, KIFC3, KITLG, KIZ, KLC4, KLF13, KLF3, KLF4, KLF5, KLF6, KLF7, KLHDC4, KLHDC8B, KLHL15, KLHL18, KLHL2, KLHL20, KLHL23, KLHL25, KLHL28, KLHL29, KLHL7, KLHL8, KLHL9, KMT2A,
KMT2B, KMT2C, KMT2D, KMT2E, KMT5A, KMT5B, KPNA5, KPTN, KRAS, KREMEN1, KRIT1, KSR1, KTI12, KYAT1, L2HGDH, LACC1, LAGE3, LAMA2, LAMA2-2, LAMA4, LAMB1, LAMTOR2, LAMTOR3, LAPTM5, LARS1,
LARS2, LAS1L, LATS1, LCN2, LDB1, LDB2, LDLRAD4, LDLRAP1, LEMD2, LENG1, LEO1, LEPROT, LEPROTL1, LFNG, LGALS3, LGALS8, LGI4, LGR4, LHPP, LIAS, LIG3, LIG4, LIMA1, LIMD1, LIMS1,
LIN52, LIN54, LIN7C, LINS1, LIPE, LITAF, LIX1L, LMAN1, LMBR1L, LMBRD1, LMBRD2, LMF2, LMNB1, LMNB2, LMO2, LMO7, LMTK2, LNPEP, LNPK, LNX1, LNX2, LOC100127131, LOC100152536, LOC100154179, LOC100156231,
LOC100156657, LOC100511937, LOC100512810, LOC100513362, LOC100513863, LOC100514009, LOC100514282, LOC100515551, LOC100515643, LOC100516084, LOC100517502, LOC100519177, LOC100520117, LOC100520329, LOC100520992, LOC100521688, LOC100521877, LOC100522401, LOC100522569, LOC100522887, LOC100523244, LOC100523624, LOC100524144, LOC100525346, LOC100526209,
LOC100620521, LOC100620992, LOC100621389-2, LOC100621521, LOC100622590, LOC100622780, LOC100624152, LOC100624329, LOC100625207, LOC100625890, LOC100626988, LOC100627222, LOC100627283, LOC100738508, LOC100739490, LOC102159861, LOC102162880, LOC102164731, LOC106506400, LOC110255209, LOC110257935, LOC110258620, LOC110259265, LOC110259374, LONP1,
LONRF1, LONRF3, LOX, LOXL1, LPAR1, LPCAT3, LPGAT1, LRCH3, LRCH4, LRFN3, LRIG1, LRIG2, LRP11, LRP12, LRP3, LRP5, LRP6, LRPAP1, LRRC24, LRRC41, LRRC57, LRRC58, LRRC59, LRRC66, LRRC75A,
LRRC8A, LSG1, LSM14B, LSM5, LSM6, LSMEM2, LTA4H, LTBP1, LTBP3, LTN1, LTO1, LTV1, LUC7L, LUM, LXN, LYAR, LYPLA2, LYRM7, LYSET, LYSMD3, LYSMD4, LYST, LYVE1, LZTFL1, LZTR1,
LZTS2, LZTS3, M6PR, MACF1, MAD1L1, MAD2L2, MADD, MAFF, MAGEH1, MAGOH, MAIP1, MAK16, MALT1, MAMDC4, MAML1, MAMLD1, MAN1A2, MAN2B1, MAN2C1, MANBAL, MAOA, MAOB, MAP1B, MAP2K4, MAP2K5,
MAP2K6, MAP3K14, MAP3K4, MAP4K3, MAP4K4, MAPDA, MAPK1IP1L, MAPK8, MAPK8IP3, MAPKAPK5, MAPRE1, MARCHF8, MARCKS, MARK1, MARK2, MARS1, MAST2, MBD1, MBD5, MBD6, MBIP, MBOAT7, MBTD1, MBTPS1, MCAM,
MCAT, MCC, MCCC1, MCCC2, MCEE, MCF2L, MCM3AP, MCMBP, MCOLN1, MCRS1, MCUB, MDC1, MDK, MDM4, MDP1, ME1, ME2, ME3, MED1, MED10, MED11, MED12, MED13, MED13L, MED15,
MED16, MED17, MED18, MED19, MED21, MED25, MED27, MED30, MED31, MED6, MED7, MED8, MED9, MEDAG, MEGF8, MEN1, MEOX2, MESD, MET, METAP1D, METTL13, METTL14, METTL16, METTL18, METTL21A,
METTL22, METTL23, METTL3, METTL4, METTL5, METTL6, METTL9, MEX3C, MEX3D, MFAP3, MFSD1, MFSD11, MFSD12, MGARP, MGAT1, MGAT2, MGAT4B, MGME1, MGMT, MGST2, MIB1, MICAL3, MICU2, MID2, MIDEAS,
MIER1, MIER3, MIGA2, MIMS2, MINDY1, MINK1, MIOS, MIPEP, MISP3, MITF, MIX23, MKKS, MKLN1, MKNK1, MKRN2, MLH3, MLLT1, MLLT10, MLLT11, MLLT3, MLST8, MMACHC, MMD, MMGT1, MMP11,
MMP14, MMRN2, MMS19, MMUT, MNAT1, MOB1B, MOB3A, MOB3C, MOCS1, MOCS2, MOCS3, MOGS, MON1B, MON2, MORC2, MORC3, MORN2, MOSPD2, MOSPD3, MPDU1, MPDZ, MPG, MPHOSPH10, MPHOSPH8, MPI,
MPLKIP, MPND, MPP7, MPV17L2, MPZ, MPZL1, MRI1, MRM1, MRM3, MRPL1, MRPL10, MRPL19, MRPL32, MRPL35, MRPL36, MRPL4, MRPL44, MRPL47, MRPL49, MRPL50, MRPL51, MRPL55, MRPL9, MRPS10, MRPS17,
MRPS18A, MRPS18B, MRPS2, MRPS22, MRPS31, MRPS35, MRPS5, MRRF, MRS2, MRTFA, MRTFB, MRTO4, MSANTD2, MSH3, MSL1, MSL2, MSMO1, MSRB2, MST1, MSTN, MT-2B, MT3, MTA2, MTARC1, MTCL1,
MTCP1, MTERF1, MTERF2, MTERF3, MTF1, MTFMT, MTFP1, MTHFD1, MTHFD2, MTIF2, MTM1, MTMR10, MTMR14, MTMR2, MTO1, MTOR, MTPAP, MTR, MTREX, MTRF1, MTRF1L, MTRR, MTSS1, MTSS2, MTX1,
MTX2, MTX3, MUS81, MXD1, MXD4, MXI1, MXRA8, MYC, MYCBP2, MYCT1, MYD88, MYH14, MYL9, MYLK, MYNN, MYO10, MYO1B, MYO1E, MYO9A, MYPOP, MYSM1, N4BP1, NAA15, NAA16, NAA20,
NAA25, NAA35, NAA40, NAB1, NABP1, NACC1, NADK2, NAF1, NAGK, NANOS1, NANS, NARS2, NAT10, NAT9, NAV1, NAXD, NBAS, NBL1, NBN, NCAM1, NCAPH2, NCBP1, NCBP3, NCEH1, NCK1,
NCLN, NCOA1, NCOA2, NCOA3, NCOA5, NCOA6, NCSTN, NDRG1, NDUFA6, NDUFAF2, NDUFAF4, NDUFAF5, NDUFAF6, NDUFAF7, NDUFC2, NECAP2, NECTIN2, NEDD1, NEDD4L, NEIL1, NEK4, NEK6, NELFA, NELFB, NELFE,
NEMF, NEO1, NES, NET1, NEU1, NEU3, NEURL2, NEURL4, NF1, NF2, NFAT5, NFATC1, NFE2L3, NFIB, NFKBIA, NFRKB, NFX1, NFYB, NGDN, NGLY1, NHEJ1, NHERF1, NHLRC2, NIBAN1, NIBAN2,
NID2, NIN, NIP7, NIPAL3, NIPBL, NIPSNAP3A, NISCH, NIT2, NKAIN1, NKAP, NKAPD1, NKIRAS2, NKTR, NLE1, NLRX1, NMD3, NME1, NME6, NMNAT1, NNAT, NOB1, NOC2L, NOC3L, NOC4L, NOCT,
NOL10, NOL11, NOL3, NOL9, NOLC1, NOM1, NOP14, NOP2, NOP56, NOPCHAP1, NOS1, NOS3, NOSIP, NOTCH2, NOTCH3, NOTCH4, NOX4, NPC2, NPFF, NPHP1, NPM3, NPNT, NPR1, NPR2, NPRL3,
NQO2, NR1D1, NR1H3, NR2C2, NR2F2, NR4A3, NRARP, NRAS, NRBF2, NRDE2, NRF1, NRM, NRP1, NSD1, NSD2, NSD3, NSDHL, NSF, NSMAF, NSMCE4A, NSRP1, NSUN4, NSUN5, NT5DC1, NT5DC2,
NT5DC3, NT5M, NTAQ1, NTF4, NTHL1, NTMT2, NTN1, NTN4, NTRK2, NUAK1, NUB1, NUBP1, NUBP2, NUBPL, NUDCD2, NUDT12, NUDT13, NUDT14, NUDT2, NUDT22, NUDT6, NUDT7, NUFIP1, NUFIP2, NUMB,
NUP153, NUP155, NUP188, NUP214, NUP37, NUP43, NUP54, NUP85, NUS1, NXF1, NXT2, OAF, OAS1, OBI1, OCEL1, OCRL, ODR4, OGFOD3, OGN, OLFM1, OLFML2A, OLFML2B, OLFML3, OMA1, OMD,
OPA1, ORAI3, ORC4, ORMDL1, ORMDL2, OSBPL11, OSBPL1A, OSBPL6, OSBPL9, OSGEP, OSGEPL1, OSGIN2, OSR2, OSTC, OSTF1, OSTM1, OTUB1, OTUD4, OTUD5, OTUD6B, OTUD7B, OTULIN, OXNAD1, OXR1, OXSM,
OXSR1, P2RX6, P3H1, P3H2, P3H3, P4HA1, P4HA2, PAAF1, PABIR2, PACS1, PACSIN2, PAFAH1B2, PAFAH2, PAK1IP1, PALM, PALS1, PALS2, PAM, PAN2, PAN3, PANK2, PANK3, PANK4, PAQR6, PAQR9,
PARG, PARL, PARM1, PARN, PARP2, PARP3, PARVA, PATZ1, PAXBP1, PBDC1, PBLD, PBX1, PBX3, PCBD1, PCBP4, PCCA, PCDH1, PCED1A, PCF11, PCGF1, PCGF3, PCGF5, PCID2, PCIF1, PCK2,
PCNA, PCNX1, PCNX3, PCSK1N, PCSK6, PCSK7, PCTPA, PDCD10, PDCD2L, PDCD7, PDCL, PDE12, PDE4A, PDE6D, PDE7A, PDE7B, PDE8A, PDGFA, PDGFC, PDGFD, PDGFRA, PDGFRB, PDGFRL, PDIA4, PDIK1L,
PDK1, PDK3, PDLIM4, PDPK1, PDPN, PDPR, PDRG1, PDS5B, PDZD11, PDZD8, PDZD9, PEAK1, PEAR1, PEDS1, PEF1, PEG3, PELI1, PELI3, PELP1, PEMT, PENK, PEPD, PER2, PES1, PEX14,
PEX16, PEX2, PEX3, PEX5, PEX7, PFDN4, PFKFB4, PFKL, PFKP, PGBD1, PGD, PGGT1B, PGLS, PGM3, PGM5, PGRMC1, PHACTR2, PHAX, PHC1, PHC2, PHC3, PHF1, PHF11, PHF12, PHF14,
PHF2, PHF20L1, PHGDH, PHIP, PHOSPHO2, PHRF1, PHTF1, PHYKPL, PI4K2A, PI4KA, PIAS1, PIAS4, PICK1, PIGA, PIGB, PIGF, PIGH, PIGN, PIGO, PIGQ, PIGT, PIGU, PIGX, PIH1D1, PIK3C2B,
PIK3C3, PIK3CA, PIK3IP1, PIM3, PIN4, PINX1, PIP4K2A, PIP5K1C, PIR, PISD, PITPNB, PITPNM1, PITPNM2, PITX2, PITX3, PJA1, PKD1, PKD2, PKIB, PKIG, PKN2, PKP4, PLA2G7, PLAAT3, PLAC9,
PLAT, PLAU, PLBD2, PLCB1, PLCB3, PLCB4, PLCD1, PLCD3, PLCG1, PLCL1, PLEKHA1, PLEKHA8, PLEKHB1, PLEKHG3, PLEKHH3, PLEKHJ1, PLEKHO2, PLIN1, PLIN5, PLK2, PLOD1, PLOD2, PLP1, PLPBP, PLSCR3,
PLXDC1, PLXNA1, PLXND1, PM20D2, PMEPA1, PMF1, PMM2, PMS1, PMVK, PNKP, PNMT, PNO1, PNPLA6, PNPT1, POC5, PODN, PODXL, PODXL2, POFUT1, POFUT2, POFUT4, POGK, POGLUT1, POGLUT3, POGZ,
POLA1, POLB, POLD2, POLDIP3, POLE3, POLH, POLK, POLL, POLR1A, POLR1B, POLR1C, POLR1E, POLR2A, POLR2C, POLR2D, POLR2H, POLR2M, POLR3A, POLR3E, POLR3F, POLR3GL, POLR3K, POM121C, POMT1, PON3,
POP4, POP5, POPDC1, POPDC2, POU6F1, PPAN, PPARA, PPARD, PPARGC1B, PPCDC, PPFIA1, PPFIBP2, PPHLN1, PPIE, PPIF, PPIG, PPIH, PPIL2, PPIL3, PPIP5K1, PPL, PPM1D, PPM1F, PPME1, PPOX,
PPP1R10, PPP1R12A, PPP1R12C, PPP1R14A, PPP1R15A, PPP1R15B, PPP1R18, PPP1R26, PPP1R3F, PPP1R3G, PPP1R7, PPP1R8, PPP1R9B, PPP2R1B, PPP2R5B, PPP2R5D, PPP2R5E, PPP4R3A, PPP4R3B, PPP6R3, PPRC1, PRCP, PRDM2, PRDM4, PRDX5,
PRELID1, PRELP, PREPL, PRICKLE3, PRKAA1, PRKAB1, PRKAG2, PRKCQ, PRKCSH, PRKD2, PRKD3, PRKG1, PRKN, PRKRA, PRKRIP1, PRMT3, PROCR, PROSER1, PROX1, PRP4K, PRPF18, PRPF3, PRPF31, PRPF39, PRPF4,
PRPF40A, PRPF40B, PRPS1, PRPSAP1, PRPSAP2, PRR14, PRRC1, PRRC2B, PRRC2C, PRRG1, PRSS55, PRUNE1, PRUNE2, PRXL2A, PSAT1, PSEN1, PSEN2, PSIP1, PSMD10, PSMD5, PSMD9, PSME1, PSME2, PSMG2, PSMG3

Term: longissimus thoracis
A muscle that arises as the middle and largest division of the sacrospinalis muscle, that is attached by some of its fibers to the lumbar vertebrae, that is inserted into all the thoracic vertebrae and the lower 9 or 10 ribs, and that depresses the ribs and with the longissimus cervicis extends the spinal column and bends it to one side.
Identifier: BTO:0001651
Parent terms: part of longissimus
